SG_yzfA iModulon
Escherichia coli K-12 MG1655, iModulonDB, dataset precise815

Category: Unknown
Method: independent component analysis of an RNA expression compendium
Expression variance explained: 0.05%

Member genes:
- yceQ (b1085): DUF2655 domain-containing protein YceQ [Function unknown]
- yzcX (b3808): protein YzcX
- yzfA (b4223): putative YjfA
